Gene list: TLE3
Species: Homo sapiens
Database: Enrichr library BioPlex 2017
Set type: proteins that physically interact with the named protein or belong to its complex
Resource: http://bioplex.hms.harvard.edu/

Genes (24):
- TBX20 (T-box transcription factor 20)
- VENTX (VENT homeobox)
- MYH8 (myosin heavy chain 8)
- MYH3 (myosin heavy chain 3)
- TLE1 (TLE family member 1, transcriptional corepressor)
- MYH1 (myosin heavy chain 1)
- TTN (titin)
- RIPPLY1 (ripply transcriptional repressor 1)
- MYH2 (myosin heavy chain 2)
- MYH4 (myosin heavy chain 4)
- ACTA1 (actin alpha 1, skeletal muscle)
- SIX2 (SIX homeobox 2)
- TLE4 (TLE family member 4, transcriptional corepressor)
- LDHC (lactate dehydrogenase C)
- ATP2A1 (ATPase sarcoplasmic/endoplasmic reticulum Ca2+ transporting 1)
- EEF1A2 (eukaryotic translation elongation factor 1 alpha 2)
- COL1A1 (collagen type I alpha 1 chain)
- PYGM (glycogen phosphorylase, muscle associated)
- MYH7 (myosin heavy chain 7)
- STARD7 (StAR related lipid transfer domain containing 7)
- HLX (H2.0 like homeobox)
- MYL1 (myosin light chain 1)
- RIPPLY2 (ripply transcriptional repressor 2)
- TLE2 (TLE family member 2, transcriptional corepressor)
